CTD Gene-Chemical Interactions
Organism: Homo sapiens
Source: Harmonizome
Chemical-gene interactions curated from literature

HLA-G, MTOR, PTPN11 (NSC-87877)
ABCG2 (danusertib)
CCNB1, CCND1, CCNE1, CDK1, CDK4, PCNA (metanil yellow)
CHRNA10, CHRNA9, CYP1A1, CYP2A6, CYP2E1 (4-xylene)
BCHE, CXCL8, KLK8, REN, TRPM5 (Magnesium Sulfate; A magnesium salt having sulfate as the counterion. (Chemical Entities of Biological Interest Ontology, CHEBI_32599))
CYP1A2 (Glu-P-2; An imidazopyridine that has formula C10H8N4. (Chemical Entities of Biological Interest Ontology, CHEBI_82331))
AFP, CYP19A1, SHBG (7-hydroxyflavanone; A monohydroxyflavanone that is flavanone substituted by a hydroxy group at position 7. (Chemical Entities of Biological Interest Ontology, CHEBI_34483))
SLC22A11 (estradiol sulfate)
SOD1 (thallium acetate)
BMPER, C9, NAV3, TTC9 (Opiate Alkaloids)
ABCG2, AQP2, HAAO, IDO1, SLC12A1, SLC17A1 (Acyclovir; An oxopurine that is guanine substituted by a (2-hydroxyethoxy)methyl substituent at position 9. (Chemical Entities of Biological Interest Ontology, CHEBI_2453))
IL2, STAT1, TRPV2 (Cannabinol)
TNF (certolizumab pegol)
CHRM1 (Biperiden)
DCD (CV 6504)
DPP3 (Enkephalin, Leucine)
RAF1 (dephostatin)
CAV1, ENPP7, IFNG, SMPD3 (Sphingomyelins)
AR, SLC22A2 (Chlormadinone Acetate; A corticosteroid hormone that has formula C23H29ClO4. (Chemical Entities of Biological Interest Ontology, CHEBI_31394))
IL33R (6-O-palmitoylascorbic acid)
ABCB1, AR, NR1I2, NR1I3, RARA, SI (phosalone; A member of the class of 1,3-benzoxazoles carrying a [(diethoxyphosphorothioyl)sulfanyl]methyl group at the nitrogen atom, an oxo group at position 2 and a chloro group at position 6. It is an organothiophosphate insecticide. (Chemical Entities of Biological Interest Ontology, CHEBI_8121))
ESR1, ESR2 (octocrylene)
TRIM21 (Detergents)
CYP2B6, CYP3A4, NR1I2 (dexamethasone 21-tributylacetate)
CYP27B1, VDR (Calcifediol)
SLC22A11, STS (4-nitrophenyl sulfate)
IFNG, IL2, LTA, TNF (enterotoxin A, Staphylococcal)
UGT2B4 (deoxynivalenol-15-glucuronide)
CD1A, CD36, CD80, CD86, SLC1A1 (HX 630)
CCK, GHRL, LEP, POMC (oleoyl-estrone)
